Organism: Homo sapiens
Source: TISSUES (Jensen lab), knowledge channel; confidence from 1 to 5
Aspect: BrendaTissueOBO

Genes annotated directly (2):
- FBXO30 (F-box protein 30): confidence 4, UniProtKB-RC
- CFAP45 (cilia and flagella associated protein 45): confidence 4, UniProtKB-RC

Term: nasopharynx epithelium
The nasopharynx is lined by stratified squamous epithelium and respiratory type epithelium.
Identifier: BTO:0004480
Parent terms: is a epithelium; part of nasopharynx
